# USF1 (upstream transcription factor 1)

Organism: Homo sapiens
Source: TransmiR v3, ChIP-seq

Level 1: binding at a predicted promoter (313):
hsa-let-7c, hsa-mir-10392, hsa-mir-10394, hsa-mir-10395, hsa-mir-10396a, hsa-mir-10398, hsa-mir-103a-2, hsa-mir-10400, hsa-mir-10525, hsa-mir-107, hsa-mir-1179, hsa-mir-1181, hsa-mir-1184-1, hsa-mir-12115, hsa-mir-12120, hsa-mir-12122, hsa-mir-12126, hsa-mir-12127, hsa-mir-12128, hsa-mir-12130, hsa-mir-12136, hsa-mir-1224, hsa-mir-1226, hsa-mir-1229, hsa-mir-1231,
hsa-mir-1234, hsa-mir-1244-1, hsa-mir-1256, hsa-mir-1258, hsa-mir-125b-2, hsa-mir-126, hsa-mir-1260b, hsa-mir-1268b, hsa-mir-1286, hsa-mir-1292, hsa-mir-1293, hsa-mir-1296, hsa-mir-1301, hsa-mir-1302-10, hsa-mir-1302-3, hsa-mir-1304, hsa-mir-132, hsa-mir-135b, hsa-mir-1469, hsa-mir-146a, hsa-mir-146b, hsa-mir-151a, hsa-mir-1537, hsa-mir-181c, hsa-mir-181d,
hsa-mir-185, hsa-mir-186, hsa-mir-1909, hsa-mir-195, hsa-mir-196b, hsa-mir-197, hsa-mir-199b, hsa-mir-21, hsa-mir-211, hsa-mir-212, hsa-mir-23b, hsa-mir-24-1, hsa-mir-2681, hsa-mir-27b, hsa-mir-28, hsa-mir-3065, hsa-mir-3122, hsa-mir-3128, hsa-mir-3130-2, hsa-mir-3137, hsa-mir-3140, hsa-mir-3142, hsa-mir-3143, hsa-mir-3150b, hsa-mir-3154,
hsa-mir-3155a, hsa-mir-3178, hsa-mir-3180-1, hsa-mir-3180-2, hsa-mir-3180-3, hsa-mir-3180-4, hsa-mir-3183, hsa-mir-3184, hsa-mir-3198-1, hsa-mir-3200, hsa-mir-320e, hsa-mir-335, hsa-mir-337, hsa-mir-339, hsa-mir-33b, hsa-mir-342, hsa-mir-345, hsa-mir-3605, hsa-mir-3622a, hsa-mir-3648-2, hsa-mir-3649, hsa-mir-3650, hsa-mir-3663, hsa-mir-3664, hsa-mir-3675,
hsa-mir-3678, hsa-mir-378a, hsa-mir-3907, hsa-mir-3912, hsa-mir-3913-1, hsa-mir-3913-2, hsa-mir-3928, hsa-mir-3939, hsa-mir-3975, hsa-mir-4252, hsa-mir-4255, hsa-mir-4256, hsa-mir-4260, hsa-mir-4276, hsa-mir-4278, hsa-mir-4284, hsa-mir-4309, hsa-mir-4316, hsa-mir-4420, hsa-mir-4425, hsa-mir-4426, hsa-mir-4439, hsa-mir-4444-2, hsa-mir-4449, hsa-mir-4451,
hsa-mir-4452, hsa-mir-4453, hsa-mir-4460, hsa-mir-4463, hsa-mir-4471, hsa-mir-4476, hsa-mir-4477a, hsa-mir-4479, hsa-mir-4486, hsa-mir-4495, hsa-mir-4496, hsa-mir-4505, hsa-mir-4508, hsa-mir-4514, hsa-mir-451b, hsa-mir-4522, hsa-mir-4526, hsa-mir-4530, hsa-mir-4531, hsa-mir-4540, hsa-mir-4633, hsa-mir-4658, hsa-mir-4659a, hsa-mir-4660, hsa-mir-4664,
hsa-mir-4666a, hsa-mir-4667, hsa-mir-4669, hsa-mir-4672, hsa-mir-4692, hsa-mir-4696, hsa-mir-4699, hsa-mir-4705, hsa-mir-4706, hsa-mir-4710, hsa-mir-4714, hsa-mir-4716, hsa-mir-4726, hsa-mir-4729, hsa-mir-4740, hsa-mir-4746, hsa-mir-4754, hsa-mir-4757, hsa-mir-4758, hsa-mir-4760, hsa-mir-4761, hsa-mir-4766, hsa-mir-4768, hsa-mir-4793, hsa-mir-4795,
hsa-mir-4797, hsa-mir-4799, hsa-mir-4802, hsa-mir-484, hsa-mir-486-1, hsa-mir-493, hsa-mir-497, hsa-mir-5002, hsa-mir-5004, hsa-mir-5008, hsa-mir-5087, hsa-mir-5088, hsa-mir-5093, hsa-mir-5186, hsa-mir-5187, hsa-mir-5189, hsa-mir-5190, hsa-mir-5191, hsa-mir-5192, hsa-mir-5194, hsa-mir-548al, hsa-mir-548am, hsa-mir-548c, hsa-mir-548h-2, hsa-mir-548k,
hsa-mir-548l, hsa-mir-548s, hsa-mir-548t, hsa-mir-548u, hsa-mir-548v, hsa-mir-548z, hsa-mir-550a-3, hsa-mir-550b-1, hsa-mir-550b-2, hsa-mir-551a, hsa-mir-5580, hsa-mir-5584, hsa-mir-563, hsa-mir-564, hsa-mir-5691, hsa-mir-5692c-2, hsa-mir-5693, hsa-mir-5698, hsa-mir-5700, hsa-mir-577, hsa-mir-581, hsa-mir-588, hsa-mir-593, hsa-mir-601, hsa-mir-603,
hsa-mir-605, hsa-mir-606, hsa-mir-6068, hsa-mir-6080, hsa-mir-6081, hsa-mir-6083, hsa-mir-612, hsa-mir-615, hsa-mir-626, hsa-mir-632, hsa-mir-634, hsa-mir-639, hsa-mir-642a, hsa-mir-649, hsa-mir-6499, hsa-mir-6508, hsa-mir-6511a-2, hsa-mir-6512, hsa-mir-6513, hsa-mir-661, hsa-mir-663a, hsa-mir-664b, hsa-mir-665, hsa-mir-6721, hsa-mir-6726,
hsa-mir-6731, hsa-mir-6737, hsa-mir-6738, hsa-mir-6745, hsa-mir-6749, hsa-mir-6750, hsa-mir-6752, hsa-mir-6754, hsa-mir-6762, hsa-mir-6770-2, hsa-mir-6777, hsa-mir-6780a, hsa-mir-6784, hsa-mir-6785, hsa-mir-6786, hsa-mir-6787, hsa-mir-6791, hsa-mir-6795, hsa-mir-6796, hsa-mir-6798, hsa-mir-6806, hsa-mir-6810, hsa-mir-6813, hsa-mir-6818, hsa-mir-6821,
hsa-mir-6822, hsa-mir-6825, hsa-mir-6828, hsa-mir-6829, hsa-mir-6833, hsa-mir-6835, hsa-mir-6846, hsa-mir-6859-1, hsa-mir-6859-2, hsa-mir-6859-4, hsa-mir-6871, hsa-mir-6883, hsa-mir-6893, hsa-mir-7-2, hsa-mir-7-3, hsa-mir-7107, hsa-mir-7112, hsa-mir-7150, hsa-mir-7152, hsa-mir-759, hsa-mir-7705, hsa-mir-7850, hsa-mir-7976, hsa-mir-8055, hsa-mir-8059,
hsa-mir-8075, hsa-mir-8077, hsa-mir-8485, hsa-mir-9-1, hsa-mir-9-2, hsa-mir-9-3, hsa-mir-92b, hsa-mir-942, hsa-mir-943, hsa-mir-9851, hsa-mir-9903, hsa-mir-9986, hsa-mir-99a

Level 2: binding at a promoter supported by high-throughput data (300):
hsa-mir-562, hsa-mir-6802, hsa-mir-548h-1, hsa-mir-4695, hsa-mir-25, hsa-mir-3942, hsa-mir-3917, hsa-mir-664a, hsa-mir-4647, hsa-mir-4657, hsa-mir-6084, hsa-mir-922, hsa-mir-5697, hsa-mir-5695, hsa-mir-1290, hsa-mir-7161, hsa-mir-1278, hsa-mir-933, hsa-mir-3614, hsa-mir-4738, hsa-mir-5009, hsa-mir-6793, hsa-mir-591, hsa-mir-548f-3, hsa-mir-3680-1,
hsa-mir-616, hsa-mir-1288, hsa-mir-5047, hsa-mir-181a-2, hsa-mir-1255a, hsa-mir-2277, hsa-mir-3115, hsa-mir-3175, hsa-mir-548at, hsa-mir-30b, hsa-mir-4774, hsa-mir-5010, hsa-mir-501, hsa-mir-6766, hsa-mir-637, hsa-mir-7110, hsa-mir-6775, hsa-mir-4485, hsa-mir-5001, hsa-mir-20b, hsa-mir-101-1, hsa-mir-3940, hsa-mir-647, hsa-mir-4512, hsa-mir-1253,
hsa-mir-6862-1, hsa-mir-6847, hsa-mir-548bb, hsa-mir-6855, hsa-mir-181b-1, hsa-mir-4750, hsa-mir-1243, hsa-let-7f-1, hsa-mir-638, hsa-mir-4482, hsa-let-7a-1, hsa-mir-4665, hsa-mir-3662, hsa-mir-5096, hsa-mir-8072, hsa-mir-6132, hsa-mir-4504, hsa-mir-3909, hsa-mir-660, hsa-mir-3150a, hsa-mir-3659, hsa-mir-4444-1, hsa-mir-500b, hsa-mir-3919, hsa-mir-6755,
hsa-mir-181b-2, hsa-mir-3177, hsa-mir-3181, hsa-mir-188, hsa-mir-939, hsa-mir-106b, hsa-mir-140, hsa-mir-7704, hsa-mir-6729, hsa-mir-7114, hsa-let-7i, hsa-mir-6816, hsa-mir-4709, hsa-mir-5690, hsa-mir-1289-1, hsa-mir-24-2, hsa-mir-4742, hsa-mir-6862-2, hsa-mir-3144, hsa-mir-4744, hsa-mir-2467, hsa-mir-378d-2, hsa-mir-580, hsa-mir-1322, hsa-mir-145,
hsa-mir-6500, hsa-mir-6502, hsa-mir-3198-2, hsa-mir-33a, hsa-mir-6879, hsa-mir-6859-3, hsa-mir-363, hsa-mir-346, hsa-mir-6515, hsa-mir-3121, hsa-mir-4777, hsa-mir-1307, hsa-mir-499a, hsa-mir-1287, hsa-mir-1914, hsa-mir-4263, hsa-mir-548e, hsa-mir-106a, hsa-mir-4422, hsa-mir-1343, hsa-mir-3199-2, hsa-mir-4720, hsa-mir-4434, hsa-mir-4440, hsa-mir-6124,
hsa-mir-142, hsa-mir-3680-2, hsa-mir-6772, hsa-mir-7106, hsa-mir-3671, hsa-mir-4535, hsa-mir-3652, hsa-mir-199a-1, hsa-mir-30e, hsa-mir-93, hsa-mir-548h-3, hsa-mir-6506, hsa-mir-550a-2, hsa-mir-6516, hsa-mir-7851, hsa-mir-4436b-2, hsa-mir-600, hsa-mir-4771-2, hsa-mir-4642, hsa-mir-3926-1, hsa-mir-181a-1, hsa-mir-4448, hsa-mir-4743, hsa-mir-590, hsa-mir-7641-2,
hsa-mir-3193, hsa-mir-635, hsa-mir-6511b-2, hsa-mir-6851, hsa-mir-4641, hsa-mir-558, hsa-mir-6803, hsa-mir-611, hsa-mir-629, hsa-mir-7109, hsa-mir-8066, hsa-mir-1262, hsa-mir-324, hsa-mir-6864, hsa-mir-222, hsa-mir-6831, hsa-mir-548aw, hsa-let-7d, hsa-mir-34a, hsa-mir-6882, hsa-mir-4515, hsa-mir-4651, hsa-mir-4441, hsa-mir-3651, hsa-mir-762,
hsa-mir-101-2, hsa-mir-4721, hsa-mir-5000, hsa-mir-586, hsa-mir-8082, hsa-mir-7854, hsa-mir-6728, hsa-mir-3153, hsa-mir-6878, hsa-mir-598, hsa-mir-4511, hsa-mir-4644, hsa-mir-30c-1, hsa-mir-4421, hsa-mir-4748, hsa-mir-4804, hsa-mir-27a, hsa-mir-4648, hsa-mir-6780b, hsa-mir-10a, hsa-mir-3611, hsa-mir-6511a-1, hsa-mir-103a-1, hsa-mir-4296, hsa-mir-16-1,
hsa-mir-15a, hsa-mir-4519, hsa-mir-6866, hsa-mir-6770-3, hsa-mir-30d, hsa-mir-620, hsa-mir-4727, hsa-mir-6778, hsa-mir-4800, hsa-mir-2909, hsa-mir-3064, hsa-mir-1254-1, hsa-mir-6719, hsa-mir-921, hsa-mir-2278, hsa-mir-4764, hsa-mir-143, hsa-mir-148b, hsa-mir-423, hsa-mir-6733, hsa-mir-3191, hsa-mir-148a, hsa-mir-5092, hsa-mir-4685, hsa-mir-26a-2,
hsa-mir-3127, hsa-mir-1236, hsa-mir-19b-2, hsa-mir-4635, hsa-mir-5089, hsa-mir-761, hsa-mir-6836, hsa-mir-3162, hsa-mir-221, hsa-mir-23a, hsa-mir-6804, hsa-mir-3613, hsa-mir-1539, hsa-mir-4781, hsa-mir-6770-1, hsa-mir-6073, hsa-mir-4467, hsa-mir-92a-2, hsa-mir-6133, hsa-mir-636, hsa-mir-6865, hsa-mir-6776, hsa-mir-362, hsa-mir-6758, hsa-mir-4680,
hsa-mir-3117, hsa-mir-10b, hsa-mir-4506, hsa-mir-6125, hsa-mir-4723, hsa-mir-532, hsa-mir-6781, hsa-mir-6875, hsa-mir-6844, hsa-mir-3658, hsa-mir-500a, hsa-mir-5090, hsa-mir-6759, hsa-mir-32, hsa-mir-361, hsa-mir-4470, hsa-mir-6741, hsa-mir-6856, hsa-mir-6070, hsa-mir-3654, hsa-mir-26b, hsa-mir-877, hsa-mir-3196, hsa-mir-3146, hsa-mir-138-1,
hsa-mir-4457, hsa-mir-320a, hsa-mir-3163, hsa-mir-6773, hsa-mir-648, hsa-mir-6811, hsa-mir-5091, hsa-mir-550a-1, hsa-mir-4775, hsa-mir-7162, hsa-mir-6742, hsa-mir-18b, hsa-mir-769, hsa-mir-4749, hsa-mir-6858, hsa-mir-6849, hsa-mir-6504, hsa-mir-502, hsa-mir-1303, hsa-mir-1281, hsa-mir-22, hsa-mir-548ar, hsa-mir-4745, hsa-mir-5094, hsa-mir-5582
